Rsf1
Mus musculus, miEAA, miRTarBase mature

microRNAs (15):
- mmu-miR-703
- mmu-miR-485-3p
- mmu-miR-466q
- mmu-miR-467f
- mmu-miR-297a-5p
- mmu-miR-30e-5p
- mmu-miR-154-3p
- mmu-miR-362-5p
- mmu-miR-362-3p
- mmu-miR-377-3p
- mmu-miR-669c-3p
- mmu-miR-466f-3p
- mmu-miR-329-3p
- mmu-miR-466i-3p
- mmu-miR-17-5p
